# GO0002328 pro b cell differentiation

Organism: Homo sapiens
Source: miEAA, miRWalk GO mature

microRNAs (17):
hsa-miR-17-5p hsa-miR-98-5p hsa-miR-129-5p hsa-miR-101-5p hsa-miR-16-5p hsa-miR-151a-5p hsa-miR-191-5p hsa-miR-132-3p hsa-miR-335-5p hsa-miR-340-5p hsa-miR-30b-5p hsa-miR-204-5p hsa-miR-150-5p hsa-miR-30c-5p hsa-miR-129-2-3p hsa-miR-138-5p hsa-miR-26b-5p
